Organism: Homo sapiens
Source: Harmonizome dataset GO Molecular Function Annotations 2025
Set type: molecular function
Association: gene-molecular function associations from curated gene annotations
Measurement: association by literature curation

Genes (11):
- ABCA4 (ATP binding cassette subfamily A member 4)
- ABCA3 (ATP binding cassette subfamily A member 3)
- ATP10A (ATPase phospholipid transporting 10A (putative))
- ABCB1 (ATP binding cassette subfamily B member 1)
- ATP8B2 (ATPase phospholipid transporting 8B2)
- ATP8A1 (ATPase phospholipid transporting 8A1)
- ATP11C (ATPase phospholipid transporting 11C (ATP11C blood group))
- ATP11A (ATPase phospholipid transporting 11A)
- ATP10B (ATPase phospholipid transporting 10B (putative))
- ATP8B1 (ATPase phospholipid transporting 8B1)
- ATP8A2 (ATPase phospholipid transporting 8A2)

Gene list: glycerophospholipid flippase activity
Link: http://amigo.geneontology.org/amigo/term/GO:0140333
